Organism: Homo sapiens
Source: DSigDB
Evidence: ChEMBL activity

Targets (2):
- CCNB1 (cyclin B1)
- CDK1 (cyclin dependent kinase 1)

Compound: CHEMBL1088704
